MP_UTRICULAR_MACULAR_DEGENERATION
Mus musculus, MSigDB 2026.2.Mm, Mammalian Phenotype Ontology

degeneration or loss of the neuroepithelial sensory receptor in the inferolateral wall of the utricle

Exact source: MP:0004334

Members (7):
Hmx3 Kcne1 Kcnj10 Kcnq1 Myo6 Slc26a4 Srrm4
